# Absent natural killer cells

Organism: Homo sapiens
Source: Human Phenotype Ontology gene annotations

Absence of detectable circulating NK cells, commonly characterized as CD3-CD19- and CD16+ or CD56+ lymphocytes, in the blood. Usually, less than 20 cells per microlitre is considered to be an absence.

Genes with this phenotype in their diseases (5):
- DCLRE1C (DNA cross-link repair 1C): Omenn syndrome (OMIM:603554, 1/1)
- GINS1 (GINS complex subunit 1): combined immunodeficiency due to GINS1 deficiency (OMIM:617827, 5/5)
- JAK3 (Janus kinase 3): T-B+ severe combined immunodeficiency due to JAK3 deficiency (OMIM:600802, 3/4); T-B+NK- severe combined immunodeficiency due to JAK3 deficiency (ORPHA:35078, frequent)
- RAG1 (recombination activating 1): Omenn syndrome (OMIM:603554, 1/1)
- RAG2 (recombination activating 2): Omenn syndrome (OMIM:603554, 1/1)

Identifier: HP:0040219
Synonyms: Absent NK cells
Parent terms: is a Abnormal total natural killer cell count
